Organism: Mus musculus
Source: Enrichr library MGI Mammalian Phenotype Level 4 2024
Set type: genes associated with a phenotype
Resource: http://www.informatics.jax.org/

Genes (11):
- Dnajb9 (DnaJ heat shock protein family (Hsp40) member B9)
- Eif2ak3 (eukaryotic translation initiation factor 2 alpha kinase 3)
- Gcg (glucagon)
- Gcgr (glucagon receptor)
- Hadh (hydroxyacyl-Coenzyme A dehydrogenase)
- INS
- Neurog3 (neurogenin 3)
- Pcsk2 (proprotein convertase subtilisin/kexin type 2)
- Slc38a5 (solute carrier family 38, member 5)
- Sstr5 (somatostatin receptor 5)
- Tle3 (transducin-like enhancer of split 3)

Gene set: Abnormal Pancreatic Alpha Cell Morphology MP:0005216
